CAPILLARY MALFORMATION-ARTERIOVENOUS MALFORMATION (disorder)
Homo sapiens, DisGeNET, all sources

UMLS: C1842180
Class: Disease or Syndrome

Score 0.3 or more (2):
- RASA1 (RAS p21 protein activator 1)
- STAMBP (STAM binding protein)

Score 0.1 to 0.3 (1):
CCNH

Score below 0.1, mostly text-mined (19):
EPHB4, ACVRL1, ENG, RASA2, ARF3, CTNND1, HNRNPU, IGSF1, MEF2C, NOP2, RAP1B, RAP2B, SYNGAP1, BRD8, RAB6B, NSUN5, NAA25, RAB1B, SPRED1
